Organism: Xenopus laevis
Source: Alliance of Genome Resources disease annotations
Evidence codes: IEA electronic annotation

Associated genes (2):
- necap1.L (NECAP endocytosis associated 1 L homeolog): implicated via orthology, IEA based on NECAP1 (Hsa)
- necap1.S (NECAP endocytosis associated 1 S homeolog): implicated via orthology, IEA based on NECAP1 (Hsa)

Disease: developmental and epileptic encephalopathy 21
A developmental and epileptic encephalopathy characterized by onset in the first months of life by intractable seizures and severely impaired psychomotor development that has material basis in homozygous or compound heterozygous mutation in the NECAP1 gene on chromosome 12p13.
Identifier: DOID:0080443
Synonyms: DEE21; early infantile epileptic encephalopathy 21; EIEE21; NECAP1-RELATED DISORDER
Parent terms: is a early infantile epileptic encephalopathy; is a autosomal recessive disease; is a developmental and epileptic encephalopathy
